# axis specification (GO:0009798)

Organism: Danio rerio
Source: FishEnrichr library GO Biological Process GeneRIF
Set type: genes linked to the term through PubMed papers that mention both

Genes (10):
- nanog (nanog homeobox)
- buc (bucky ball)
- pou5f3 (POU domain, class 5, transcription factor 3)
- kif5ba (kinesin family member 5B, a)
- 192346
- eaf2 (ELL associated factor 2)
- nr3c1 (nuclear receptor subfamily 3, group C, member 1 (glucocorticoid receptor))
- eaf1 (ELL associated factor 1)
- ctnnb1 (catenin beta 1)
- net1 (neuroepithelial cell transforming 1)
